enlarged spleen
Mus musculus (genes given as human orthologs), Harmonizome dataset MPO Gene-Phenotype Associations

Link: http://www.informatics.jax.org/searches/Phat.cgi?id=MP:0000691
Set type: phenotype
Association: gene-phenotype associations from phenotyping studies of knockout mice
Measurement: association by various assays depending on phenotype

Genes (326):
B3GNT5, PPP1R15A, FADS2, CTSG, CCNE1, POLE, PRKG1, AGPAT2, RAF1, CCR2, CARD11, CORO1A, WWOX, HSH2D, RELB, IL2RA, INPP5D, IRF8, TSPAN33, TIPE2, BAX, TREX1, SELL, TANK, CD47,
TLR4, NDFIP1, SMURF2, CISH, NEU1, CBL, SPI1, SAC3D1, ULK1, ZFPM1, GPX7, SGSH, ZFP36, ADD2, NFKB1, SH2B3, SLC29A3, PTPN2, LTA, TOM1L2, PPT2, TMPRSS6, TPP2, TBXA2R, UROS,
RORC, LEPR, PFKM, FOXO3, PTGS1, NBEAL2, PRKCD, NFKBIZ, LTBP4, TTC7A, FLVCR1, EPAS1, STEAP3, PTCH2, EPO, DEF6, PCSK1, ITGAD, TNFRSF11A, MYB, TOP3B, PKHD1, GATA1, ESR2, HCST,
TRAF6, EPB41, TBK1, SAMD9L, PPP5C, TNFSF11, E2F2, MERTK, NLRP3, LAT, IGHM, RASGRP1, BCL2, PTPN22, DUSP6, CDKN2C, FLT3, MARK2, FOXP3, PICALM, AHR, KCNN4, NCKAP1L, ARID4A, OCA2,
GPI, PTEN, LYN, ITGB3, PPIA, RAPGEF6, SNORD50A, UNC13D, TNFSF12, TGFBI, LAG3, SLC7A7, LAT2, CD72, APOE, IKBKG, MPIG6B, LCN2, WAS, SRPX, GLMP, SIRT1, ERCC2, PDCD1, PRDX1,
LTB, PAPPA2, IFNG, MCM2, UNC93B1, ITGB2, LIG1, BSCL2, NR1H4, MAN2A1, REL, TRIM21, KISS1R, FASLG, PTPN11, DCK, NFATC2, TNFAIP3, PRKAA1, TNF, GPR83, NFE2L2, SKIL, TPI1, MAVS,
ASXL1, PKLR, HAVCR1, RUNX2, PIK3C2A, CYCS, JAK3, MPL, NPC1, SLC4A4, CDKN1A, ATM, SPTA1, SCARF1, MTSS1, BOK, MFGE8, NLRC5, PRDX2, ABCA1, IKZF1, AZGP1, RASSF5, MEFV, CDKN1B,
ERAP1, LDHA, HPRT1, KLF1, NLRP12, DIAPH1, ING2, STIM1, ITGA2B, RASA3, PLCG2, CEBPA, IL10RB, EGR1, DBNL, PRKAG1, BIN3, MARVELD2, BNIP3L, IL2RG, LGMN, CTSA, BUB1B, BCL2L11, GIT2,
AHSP, CREBBP, ATP4A, PLCD1, F9, ACKR4, HMGA1, CD247, USP21, PREP, ING1, MDM2, ALOX15, NCOA3, HMOX1, ZC3H12A, LYZ, CCR7, AIRE, IL2RB, JAK1, FEN1, SHARPIN, PLA2G15, CSF1R,
SMG1, KIT, SLC4A1, JAK2, PPM1D, FECH, CHD2, FZD9, STK11, NFKB2, BHLHE40, CDKN2B, PAWR, SNORD50B, CFTR, MXI1, TAL1, ITFG2, TRAF3IP2, PTPRC, ANK1, IRF4, IL2, NCOR2, NFE2,
MST1R, B4GALT1, PTGS2, RC3H1, GBA1, EXOC6, SLC20A1, MCM4, LHCGR, SOS1, MYC, NPM1, SMAP1, DTX1, DCC, ARHGEF1, C4A, SERPINC1, EGLN1, PGM3, FCGR2B, BCL6, SMPD1, HK1, FAS,
CEBPB, LIPA, IKZF3, SIPA1, PSTPIP2, SLC11A2, LTBR, SPTB, GADD45B, RNF128, IL6ST, KMT2A, TLR8, MC2R, BLNK, TET2, FSHR, PTPN6, DIDO1, BCO2, TNIP1, FLI1, EPGN, MIR144, KLF13,
VHL, MIR451A, RIGI, KLF3, KRT8, MGAT2, UNG, CXCR2, NOTCH1, RAD50, IL10, TNFRSF13B, GPR132, ZDHHC13, CTLA4, TP53, SOCS3, SPIC, EPB42, CYLD, BMF, CBFA2T3, DNASE1, BST2, DKC1,
ITGAL
